# GO0006364 rrna processing

Organism: Homo sapiens
Source: miEAA, miRWalk GO mature

microRNAs (126):
- hsa-let-7a-5p
- hsa-let-7b-5p
- hsa-let-7c-5p
- hsa-let-7d-5p
- hsa-let-7e-5p
- hsa-let-7g-5p
- hsa-miR-1-3p
- hsa-miR-100-5p
- hsa-miR-101-3p
- hsa-miR-106a-5p
- hsa-miR-106b-5p
- hsa-miR-10a-5p
- hsa-miR-10b-5p
- hsa-miR-1226-3p
- hsa-miR-1229-3p
- hsa-miR-124-3p
- hsa-miR-1247-5p
- hsa-miR-125a-5p
- hsa-miR-125b-5p
- hsa-miR-1260b
- hsa-miR-1276
- hsa-miR-128-3p
- hsa-miR-1296-5p
- hsa-miR-1301-3p
- hsa-miR-1303
- hsa-miR-1307-3p
- hsa-miR-132-3p
- hsa-miR-138-5p
- hsa-miR-146a-5p
- hsa-miR-148a-3p
- hsa-miR-149-5p
- hsa-miR-151a-5p
- hsa-miR-155-5p
- hsa-miR-15a-5p
- hsa-miR-15b-5p
- hsa-miR-16-5p
- hsa-miR-17-3p
- hsa-miR-17-5p
- hsa-miR-181a-5p
- hsa-miR-181b-5p
- hsa-miR-181c-5p
- hsa-miR-182-3p
- hsa-miR-182-5p
- hsa-miR-183-5p
- hsa-miR-186-5p
- hsa-miR-18a-3p
- hsa-miR-192-5p
- hsa-miR-193a-5p
- hsa-miR-193b-3p
- hsa-miR-193b-5p
- hsa-miR-195-5p
- hsa-miR-196b-5p
- hsa-miR-199a-5p
- hsa-miR-204-5p
- hsa-miR-20a-5p
- hsa-miR-21-5p
- hsa-miR-215-5p
- hsa-miR-216a-5p
- hsa-miR-217-5p
- hsa-miR-22-3p
- hsa-miR-221-3p
- hsa-miR-222-3p
- hsa-miR-23b-3p
- hsa-miR-24-3p
- hsa-miR-25-3p
- hsa-miR-26a-5p
- hsa-miR-26b-5p
- hsa-miR-27a-3p
- hsa-miR-27b-3p
- hsa-miR-28-5p
- hsa-miR-296-3p
- hsa-miR-30a-3p
- hsa-miR-30a-5p
- hsa-miR-30c-1-3p
- hsa-miR-30c-5p
- hsa-miR-30d-5p
- hsa-miR-30e-5p
- hsa-miR-31-5p
- hsa-miR-3176
- hsa-miR-320a-3p
- hsa-miR-320b
- hsa-miR-324-3p
- hsa-miR-324-5p
- hsa-miR-328-3p
- hsa-miR-330-5p
- hsa-miR-331-3p
- hsa-miR-335-5p
- hsa-miR-342-3p
- hsa-miR-34a-5p
- hsa-miR-361-3p
- hsa-miR-361-5p
- hsa-miR-365a-3p
- hsa-miR-375-3p
- hsa-miR-378a-3p
- hsa-miR-378c
- hsa-miR-422a
- hsa-miR-423-3p
- hsa-miR-423-5p
- hsa-miR-425-5p
- hsa-miR-4286
- hsa-miR-449a
- hsa-miR-449b-5p
- hsa-miR-455-3p
- hsa-miR-484
- hsa-miR-501-5p
- hsa-miR-505-3p
- hsa-miR-505-5p
- hsa-miR-590-3p
- hsa-miR-615-3p
- hsa-miR-652-3p
- hsa-miR-7-5p
- hsa-miR-744-5p
- hsa-miR-766-3p
- hsa-miR-769-5p
- hsa-miR-877-3p
- hsa-miR-877-5p
- hsa-miR-9-5p
- hsa-miR-92a-3p
- hsa-miR-92b-3p
- hsa-miR-93-3p
- hsa-miR-935
- hsa-miR-940
- hsa-miR-941
- hsa-miR-98-5p
- hsa-miR-99a-5p
- hsa-miR-99b-5p
